Organism: Homo sapiens
Source: DSigDB
Evidence: ChEMBL activity

Targets (16):
- ABCB1 (ATP binding cassette subfamily B member 1)
- TUBA1A (tubulin alpha 1a)
- TUBA1B (tubulin alpha 1b)
- TUBA1C (tubulin alpha 1c)
- TUBA3C; TUBA3D
- TUBA3E (tubulin alpha 3e)
- TUBA4A (tubulin alpha 4a)
- TUBB (tubulin beta class I)
- TUBB1 (tubulin beta 1 class VI)
- TUBB2A (tubulin beta 2A class IIa)
- TUBB2B (tubulin beta 2B class IIb)
- TUBB3 (tubulin beta 3 class III)
- TUBB4A (tubulin beta 4A class IVa)
- TUBB4B (tubulin beta 4B class IVb)
- TUBB6 (tubulin beta 6 class V)
- TUBB8 (tubulin beta 8 class VIII)

Compound: vinblastine
